EIF5
Homo sapiens, miEAA, miRTarBase mature

microRNAs (52):
- hsa-miR-16-5p
- hsa-miR-661
- hsa-miR-670-5p
- hsa-miR-27a-3p
- hsa-miR-603
- hsa-miR-186-5p
- hsa-miR-6870-3p
- hsa-miR-1257
- hsa-miR-4308
- hsa-miR-640
- hsa-miR-5000-5p
- hsa-miR-568
- hsa-miR-4698
- hsa-miR-3910
- hsa-miR-10b-3p
- hsa-miR-2053
- hsa-miR-24-3p
- hsa-miR-142-3p
- hsa-miR-1302
- hsa-miR-380-3p
- hsa-miR-21-5p
- hsa-miR-5100
- hsa-miR-4753-5p
- hsa-miR-4284
- hsa-miR-26a-5p
- hsa-miR-4501
- hsa-miR-4796-3p
- hsa-miR-27b-3p
- hsa-miR-8485
- hsa-miR-125b-5p
- hsa-miR-4495
- hsa-miR-3149
- hsa-miR-149-5p
- hsa-miR-3681-3p
- hsa-miR-3657
- hsa-miR-4298
- hsa-miR-362-3p
- hsa-miR-26b-5p
- hsa-miR-630
- hsa-miR-4280
- hsa-miR-6791-5p
- hsa-miR-4669
- hsa-miR-216a-3p
- hsa-miR-128-3p
- hsa-miR-329-3p
- hsa-miR-1262
- hsa-miR-3941
- hsa-miR-7844-5p
- hsa-miR-8066
- hsa-miR-4292
- hsa-miR-511-3p
- hsa-miR-569
